NABP2 (Homo sapiens): relations recorded in MSigDB transcription factor motif sets

NABP2 has its expression controlled by CUX1; E2F1; E2F4; ETS2; FOXO4; IRF1; IRF2; IRF7; IRF8; LHX3; MAFG; NFE2L1; NKX2-1; PAX8; RB1; SRY; STAT1; STAT2; TAL1; TCF3; TCF4; TFDP1; TFDP2; VSX1; ZNF384.